Organism: Homo sapiens
Source: DisGeNET, all sources
Class: Finding

Score 0.1 to 0.3 (12):
- MT-ATP6 (mitochondrially encoded ATP synthase 6)
- MT-ND1 (mitochondrially encoded NADH dehydrogenase 1)
- MT-ND2 (mitochondrially encoded NADH dehydrogenase 2)
- MT-ND3 (mitochondrially encoded NADH dehydrogenase 3)
- MT-ND4 (mitochondrially encoded NADH dehydrogenase 4)
- MT-ND5 (mitochondrially encoded NADH dehydrogenase 5)
- MT-ND6 (mitochondrially encoded NADH dehydrogenase 6)
- MT-TK (mitochondrially encoded tRNA lysine)
- MT-TL1 (mitochondrially encoded tRNA leucine 1 (UUA/G))
- MT-TV (mitochondrially encoded tRNA valine)
- MT-TW (mitochondrially encoded tRNA tryptophan)
- LDHD (lactate dehydrogenase D)

Disease: Lacticaciduria
UMLS: C4025585
